Organism: Rattus norvegicus
Source: TransmiR v3, literature

Activated microRNAs (1):
- rno-mir-30a: H9C2, Luciferase reporter assay; PMID 33880587

Repressed microRNAs (2):
- rno-mir-29a: myocardial tissues, ChIP; PMID 35016888
- rno-mir-29c: Hair follicle stem cells, ChIP, Luciferase reporter assay; PMID 34336814

Transcription factor: Myc (MYC proto-oncogene, bHLH transcription factor)
